Disease: polycystic liver disease
Species: Rattus norvegicus
Database: Alliance of Genome Resources disease annotations
Description: A liver disease that is characterized by the presence of multiple cysts located in the liver.
Identifier: DOID:0050770
Synonyms: congenital cystic disease of liver; congenital cystic liver disease; congenital hepatic cyst; fibrocystic liver disease
Parent terms: is a autosomal dominant disease; is a liver disease; is a Cysts
Child terms with annotated genes: polycystic liver disease 2 (1); polycystic liver disease 3 (1); polycystic liver disease 4 (1); polycystic liver disease 1 (3)
Evidence codes: IAGP association of genotype and phenotype; IEA electronic annotation

Associated genes (6):
- Ganab (glucosidase II alpha subunit): implicated via orthology, IEA based on GANAB (Hsa)
- Pkd1 (polycystin 1, transient receptor potential channel interacting): implicated via orthology, IEA based on pkd1a (Dre)
- Pkhd1 (PKHD1 ciliary IPT domain containing fibrocystin/polyductin): implicated, IAGP PMID:10803363; IAGP PMID:11135065
- Prkcsh (PRKCSH beta subunit of glucosidase II): implicated via orthology, IEA based on Prkcsh (Mmu), prkcsh (Dre)
- Sec63 (SEC63 protein translocation regulator): implicated via orthology, IEA based on sec63 (Dre)
- Ucp2 (uncoupling protein 2): implicated via orthology, IEA based on Ucp2 (Mmu)

Further genes annotated to more specific terms (3):
- Alg8 (ALG8, alpha-1,3-glucosyltransferase)
- Hdac6 (histone deacetylase 6)
- Lrp5 (LDL receptor related protein 5)
